Organism: Danio rerio
Source: FishEnrichr library GO Molecular Function 2018
Set type: genes annotated to a Gene Ontology molecular function

Genes (26):
st3gal1, st3gal1l, st3gal1l2, st3gal1l3, st3gal2, st3gal3a, st3gal3b, st3gal4, st3gal5, st3gal7, st3gal8, st6gal1, st6gal2a, st6gal2b, st6galnac1, st6galnac3, st6galnac4, st6galnac5a, st6galnac5b, st6galnac6, st8sia1, st8sia2, st8sia3, st8sia4, st8sia5,
st8sia6

Gene list: sialyltransferase activity (GO:0008373)
